Relations of Homo sapiens AKR1C2 in curated interaction databases, through Pathway Commons

AKR1C2 interacts with ABAT (BioGRID) [PMID 35831314]; ACO2 (BioGRID) [PMID 35831314]; ACP2 (BioGRID) [PMID 35831314]; ADH5 (BioGRID) [PMID 35831314]; AGR2 (BioGRID) [PMID 30575818]; AKR1C1 (IntAct/BioGRID) [PMID 26186194, 28514442, 33961781]; AKR1C3 (IntAct/BioGRID) [PMID 26186194, 28514442, 33961781, 35831314]; AKR1C4 (IntAct/BioGRID) [PMID 26186194, 28514442, 33961781]; ALDH7A1 (BioGRID) [PMID 35831314]; ANXA1 (BioGRID) [PMID 35831314]; BAG1 (BioGRID) [PMID 34428256]; BRD4 (BioGRID) [PMID 32416067]; C11orf54 (BioGRID) [PMID 26344197]; CCR1 (BioGRID) [PMID 33961781]; CNN2 (BioGRID) [PMID 35831314]; CRYZ (BioGRID) [PMID 35831314]; CTSS (BioGRID) [PMID 35831314]; DYRK1A (BioGRID) [PMID 30773093]; ETFA (BioGRID) [PMID 35831314]; FAHD2A (BioGRID) [PMID 35831314]; FOLR1 (BioGRID) [PMID 34185411]; GART (BioGRID) [PMID 26344197]; GOT1 (BioGRID) [PMID 33961781]; HDLBP (BioGRID) [PMID 36244648]; HMGCL (BioGRID) [PMID 35831314].
AKR1C2 interacts with HNF1A (BIND) [PMID 14988562]; HNF4A (BIND) [PMID 14988562]; INPPL1 (BioGRID) [PMID 35271311]; IPO8 (IntAct/BioGRID) [PMID 26186194, 28514442]; ISG15 (BioGRID) [PMID 33024031]; LACTB2 (BioGRID) [PMID 35831314]; LAMTOR5 (IntAct/BioGRID) [PMID 23414517]; MAPK8IP3 (BioGRID) [PMID 33961781]; MIF (BioGRID) [PMID 26344197]; PARP1 (BioGRID) [PMID 35013556]; PCMT1 (BioGRID) [PMID 26344197]; PGM2 (BioGRID) [PMID 35831314]; PIK3C2A (BioGRID) [PMID 35271311]; PINK1 (BioGRID) [PMID 33961781]; PMM2 (BioGRID) [PMID 35831314]; PPIL1 (BioGRID) [PMID 35831314]; PRXL2A (BioGRID) [PMID 33961781]; RAF1 (BioGRID) [PMID 36244648]; SNCA (BioGRID) [PMID 36634849]; SNX3 (BioGRID) [PMID 26344197]; SOD1 (BioGRID) [PMID 26344197]; SRRT (BioGRID) [PMID 33961781]; TIGAR (BioGRID) [PMID 35831314]; TKT (BioGRID) [PMID 26344197]; TPI1 (BioGRID) [PMID 35831314].
AKR1C2 interacts with TST (BioGRID) [PMID 35831314]; VCP (BioGRID) [PMID 35562734]; ZFP1 (IntAct/BioGRID) [PMID 26186194, 28514442, 33961781]; ZFP36L2 (BioGRID) [PMID 29449217]; ZRANB1 (BioGRID) [PMID 35944360].